Organism: Saccharomyces cerevisiae S288C
Source: Alliance of Genome Resources disease annotations
Evidence codes: IEA electronic annotation

Associated genes (3):
- HES1 (oxysterol-binding protein related protein HES1): implicated via orthology, IEA based on OSBPL2 (Hsa)
- KES1 (oxysterol-binding protein KES1): implicated via orthology, IEA based on OSBPL2 (Hsa)
- OSH2 (oxysterol-binding protein related protein OSH2): implicated via orthology, IEA based on OSBPL2 (Hsa)

Disease: dyschromatosis, ichthyosis, deafness, and atopic disease
A syndrome characterized by generalized hyperpigmentation with hypopigmented spots, ichthyosis, sensorineural hearing loss, atopic dermatitis, asthma, and allergic rhinitis that has material basis in compound heterozygous mutation in the OSBPL2 gene on chromosome 20q13.
Identifier: DOID:0070723
Synonyms: DIDA
Parent terms: is a autosomal recessive disease; is a syndrome
